# increased DN4 thymocyte number

Organism: Mus musculus
Source: Mouse Genome Informatics, Mammalian Phenotype annotations of single-gene genotypes

increased number of thymocytes that have the cell surface marker phenotype CD4-negative, CD8-negative, CD44-negative, CD25-negative, and pre-TCR-positive.

Genes whose perturbation gives this phenotype (1):
- Tsc22d3 (TSC22 domain family, member 3): Tsc22d3<tm1.2Hum>/Y PMID:22556341

Identifier: MP:0010135
Synonyms: increased DN4 alpha-beta immature T lymphocyte number; increased DN4 alpha-beta immature T-lymphocyte number; increased DN4 cell number; increased DN4 immature T cell number; increased DN4 immature T-cell number
Parent terms: is a increased thymocyte number; is a increased double-negative T cell number
